Gene set: acetylated
Species: Homo sapiens
Database: Harmonizome dataset Phosphosite Textmining Biological Term Annotations
Set type: biological term
Association: protein-biological term associations by occurrence of biological term in abstracts of publications describing phosphosite on protein
Measurement: association by text-mining

Genes (56):
ABL1, AKT1, BRIP1, CAV1, CDKN1B, CEBPB, CREB1, CRYAA, ELK1, EP300, ESR1, FOXA2, FOXL2, FOXO1, FOXO3, FOXO4, GAP43, GNG12, GSK3B, H2AX, H2BC1, H2BC15, H2BC3, H3-3A, H3-3B,
H3C1, H3C2, HDAC6, HMGB1, IFNAR2, KRT8, MAP2K1, MRPL10, MTOR, NPM1, NR1I2, NRIP1, NUCLEOLIN, POLR2A, PPARG, PPP2CA, PRKAA1, PRKAB1, RELA, RPS6KA3, RPS6KA5, SMARCD3, SPI1, STAT1, STAT3,
STMN1, TDG, TOP2A, TP53, TPM1, USF1
